Compound: PD165437
Species: Homo sapiens
Database: Probes & Drugs

Targets (4):
- LCK (LCK proto-oncogene, Src family tyrosine kinase): cellular pActivity 5.0
- PPARD (peroxisome proliferator activated receptor delta): biochemical pActivity 5.43
- ZDHHC2 (zDHHC palmitoyltransferase 2): cellular pActivity 5.7
- ZDHHC20 (zDHHC palmitoyltransferase 20): cellular pActivity 5.26
